Organism: Homo sapiens
Source: Enrichr library Rare Diseases GeneRIF ARCHS4 Predictions
Set type: genes associated with a disease
Resource: https://www.ncbi.nlm.nih.gov/gene/about-generif

Genes (200):
DYNLT3 SAR1B TMEM33 TPD52 ANKH G6PC2 GPX3 REEP3 HEPACAM2 CRYBA2 GNAS SUSD6 GCG RRAGD FNIP1 FAM76A HSD17B14 SCGB2A1 KCNJ6 STX1A DNAJC12 ARHGAP1 ENPP2 CDH22 GC
TSPYL1 GAD2 ARFGEF3 SMIM22 MIA2 SYT13 NKX2-2 BEX1 FAM174B TMEM176B FXYD6-FXYD2 CD63 ANKRD40 PCSK1N USP2 MTMR7 TUSC3 TTC39A CHGB MOB1B UCN3 GAS2 PHKG1 CYSTM1 CBX6
ELL2 RNASEK-C17orf49 SLC16A12 CACNB2 SAMD12 ABCC8 SCG2 MAST3 DEPP1 TMED4 MAFA WNT4 FXYD2 SCGN FAP SNX29 ACVR1C SLC38A4 RFX6 PARM1 GCK GLS PARVB SYT14 LOXL4
PLCXD3 NAA20 SCG5 SIM1 INS-IGF2 RIMBP2 ST8SIA3 F10 MAN1A1 PCSK1 SLC7A8 GCNT4 UNC80 MNX1 TMOD1 CPE C2CD4A EDN3 NEURL1 RNASEK IGIP SCG3 PTEN KCNMB2 PPP1R36
SLC2A13 CADPS PAPSS2 TMEM61 PRELID3B TMEM59 CSNK1A1 SSR1 WFS1 MXRA7 RAB3B SLC30A8 CNTN4 HMGCLL1 SEC11C CFC1 CNNM1 KCNK3 DNAJC3 CEP126 A1CF QPCT TENT5A CIROZ R3HDM2
SLC7A2 CNTN1 CD99 RAP1GAP2 ISL1 MLXIPL PDK4 RAI2 TM4SF4 TSPAN7 LRP11 RCAN3 THAP5 SSTR3 PTPRN C2CD4B INS CFC1B CPEB4 SPRYD3 LIMCH1 IAPP NR0B1 NEUROD1 ATP6AP2
RAB22A SLC29A4 PAM PALS2 ABCA5 ALDH1A1 VWA5B2 KCNMA1 SYNGR4 RGS4 CASR TTR SHISAL2B ERLN SYT7 RP11-460G11.2 SMPD1 ANXA7 USH1C PRXL2C CPNE8 AKAIN1 EGR4 GCH1 CYP4V2
MAFB SEC22B ZDHHC2 KCNA5 TMEM236 PFKFB2 HADH KCNK16 WSB2 PTPRN2 ADCYAP1 PEMT MYO3A RP11-385J1.3 PDX1 RIN2 ENPP5 SSR4 PCSK2 GDA ELAPOR1 TMED6 RPH3AL ERO1B RASGRF1

Gene set: Glucagonoma
